# Mast cell, Sciatic nerve

Organism: Mus musculus
Source: CellMarker 2.0
Tissue: Sciatic nerve
Condition: normal

Marker genes (4):
- Itgb7 (integrin beta 7): experiment (PMID 30503141)
- Kit (Kit proto-oncogene receptor tyrosine kinase): experiment (PMID 30503141)
- Mcpt1 (mast cell protease 1): experiment (PMID 30503141)
- Mcpt4 (mast cell protease 4): experiment (PMID 30503141)

Cell Ontology: CL:0000097
Papers: Mesenchymal Precursor Cells in Adult Nerves Contribute to Mammalian Tissue Repair and Regeneration. Cell stem cell 2019 (PMID 30503141)
